Organism: Danio rerio
Source: Gene Ontology annotations
Aspect: molecular function
Evidence codes: IBA biological aspect of ancestor; IEA electronic annotation; ISS sequence or structural similarity

Genes annotated directly (4):
- ckap5 (cytoskeleton associated protein 5): enables, IEA
- mapre1b (microtubule-associated protein, RP/EB family, member 1b): enables, IBA; IEA
- mapre1a (microtubule-associated protein, RP/EB family, member 1a): enables, IBA; IEA
- clasp2 (cytoplasmic linker associated protein 2): enables, ISS

Genes annotated directly: enables, IBA (4):
clip2, clip3, mapre3a, mapre3b

GO term: microtubule plus-end binding
Binding to the plus end of a microtubule.
Identifier: GO:0051010
Parent terms: is a microtubule binding
